Disease: varicose veins
Species: Danio rerio
Database: Alliance of Genome Resources disease annotations
Description: A vein disease that is characterized by swollen, twisted veins visible just under the surface of the skin.
Identifier: DOID:799
Synonyms: varices; varicose disease; varicose vein; varix; venous ectasia; venous varices
Parent terms: is a vein disease
Child terms with annotated genes: pelvic varices (11)
Evidence codes: IEA electronic annotation

Associated genes (28):
- mhc1uba (major histocompatibility complex class I UBA): implicated via orthology, IEA based on HFE (Hsa)
- mhc1zfa (major histocompatibility complex class I ZFA): implicated via orthology, IEA based on HFE (Hsa)
- mmp9 (matrix metallopeptidase 9): implicated via orthology, IEA based on MMP9 (Hsa)
- pecam1a (platelet and endothelial cell adhesion molecule 1a): marker via orthology, IEA based on PECAM1 (Hsa)
- efnb2a (ephrin B2a): marker via orthology, IEA based on EFNB2 (Hsa)
- hey2 (hes related family bHLH transcription factor with YRPW motif 2): marker via orthology, IEA based on HEY2 (Hsa)
- hbl1 (hexose-binding lectin 1): marker via orthology, IEA based on MBL2 (Hsa)
- mhc1zca (major histocompatibility complex class I ZCA): implicated via orthology, IEA based on HFE (Hsa)
- pecam1b (platelet and endothelial cell adhesion molecule 1b): marker via orthology, IEA based on PECAM1 (Hsa)
- mhc1zja (major histocompatibility complex class I ZJA): implicated via orthology, IEA based on HFE (Hsa)
- mhc1zba (major histocompatibility complex class I ZBA): implicated via orthology, IEA based on HFE (Hsa)
- lepr (leptin receptor): marker via orthology, IEA based on LEPR (Hsa)
- dll4 (delta like canonical Notch ligand 4): marker via orthology, IEA based on DLL4 (Hsa)
- hbl4 (hexose-binding lectin 4): marker via orthology, IEA based on MBL2 (Hsa)
- mhc1zda (major histocompatibility complex class I ZDA): implicated via orthology, IEA based on HFE (Hsa)
- esr2b (estrogen receptor 2b): implicated via orthology, IEA based on ESR2 (Hsa)
- vim (vimentin): marker via orthology, IEA based on VIM (Hsa)
- esr1 (estrogen receptor 1): implicated via orthology, IEA based on ESR1 (Hsa)
- mhc1uma (major histocompatibility complex class I UMA): implicated via orthology, IEA based on HFE (Hsa)
- hbl2 (hexose-binding lectin 2): marker via orthology, IEA based on MBL2 (Hsa)
- esr2a (estrogen receptor 2a): implicated via orthology, IEA based on ESR2 (Hsa)
- mbl2 (mannose binding lectin 2): marker via orthology, IEA based on MBL2 (Hsa)
- lum (lumican): marker via orthology, IEA based on LUM (Hsa)
- viml (vimentin like): marker via orthology, IEA based on VIM (Hsa)
- dre-mir-21-2 (microRNA 21-2): marker via orthology, IEA based on MIR21 (Hsa)
- efnb2b (ephrin B2b): marker via orthology, IEA based on EFNB2 (Hsa)
- mhc1zea (major histocompatibility complex class I ZEA): implicated via orthology, IEA based on HFE (Hsa)
- dre-mir-21-1 (microRNA 21-1): marker via orthology, IEA based on MIR21 (Hsa)

Further genes annotated to more specific terms (11):
- pdcd10a (programmed cell death 10a)
- il1b (interleukin 1, beta)
- hmox1b (heme oxygenase 1b)
- hsp90aa1.2 (heat shock protein 90 alpha family class A member 1, tandem duplicate 2)
- hsp90aa1.1 (heat shock protein 90 alpha family class A member 1, tandem duplicate 1)
- hif1ab (hypoxia inducible factor 1 subunit alpha b)
- pdcd10b (programmed cell death 10b)
- hmox1a (heme oxygenase 1a)
- hspd1 (heat shock protein family D (Hsp60) member 1)
- hif1aa (hypoxia inducible factor 1 subunit alpha a)
- fas (Fas cell surface death receptor)
